# bacterial-type flagellum-dependent cell motility

Organism: Pseudomonas aeruginosa PAO1
Source: Gene Ontology annotations
Aspect: biological process
Evidence codes: IBA biological aspect of ancestor; IDA direct assay; IEA electronic annotation; IMP mutant phenotype

Cell motility due to the motion of one or more bacterial-type flagella. A bacterial-type flagellum is a motor complex composed of an extracellular helical protein filament coupled to a rotary motor embedded in the cell envelope.

Genes annotated directly (9):
- estA (esterase): involved in, IMP PMID:17631636
- flgI (flagellar basal body P-ring protein): involved in, IEA; IBA
- flgL (flagellar hook-associated protein FlgL): involved in, IEA; IBA
- fliC (B-type flagellin): involved in, IDA PMID:9423837; IBA
- fliG (flagellar motor switch protein FliG): involved in, IEA; IBA
- motA (flagellar motor protein MotA): involved in, IMP PMID:15375113
- motB (flagellar motor protein MotB): involved in, IMP PMID:15375113
- motC (flagellar motor protein): involved in, IMP PMID:15375113
- motD (flagellar motor protein MotD): involved in, IMP PMID:15375113

Genes annotated directly: involved in, IEA (14):
fliF fliM PA5233 fliN fliE flgB fliJ flgF flgE flgH flgC flgG PA1442 fliI

Genes annotated directly: involved in, IBA (5):
PA1095, flgJ, PA1441, fliD, PA3350

Further genes annotated to more specific terms (25):
PA5208 cheZ lon PA1242 ccmF clpP1 lasB ppx typA waaL pscQ pscR pfpI phoB dnaK ccmC PA4857 PA0428 PA4332 tonB pvdQ algR xcpU fliP purN

Identifier: GO:0071973
Synonyms: flagellin-based flagellar cell motility
Parent terms: is a archaeal or bacterial-type flagellum-dependent cell motility
Child terms with annotated genes: bacterial-type flagellum-dependent swimming motility (7); bacterial-type flagellum-dependent swarming motility (36)
